CYP17A1 (Homo sapiens): relations recorded in curated interaction databases

CYP17A1 interacts with APC (IntAct/BioGRID) [PMID 25640309]; ASAH1 (IntAct) [PMID 22927646]; ATP5F1E (IntAct/BioGRID) [PMID 21988832]; BARX1 (IntAct/BioGRID) [PMID 21988832]; CDH1 (IntAct) [PMID 25640309]; CDO1 (IntAct/BioGRID) [PMID 21988832]; CHEK2 (IntAct/BioGRID) [PMID 25640309]; CYB5A (HPRD) [PMID 9601054]; ERBB2 (IntAct/BioGRID) [PMID 25640309]; FZR1 (BioGRID) [PMID 25640309]; H4C1 (IntAct) [PMID 22927646]; H4C11 (IntAct) [PMID 22927646]; H4C12 (IntAct) [PMID 22927646]; H4C13 (IntAct) [PMID 22927646]; H4C14 (IntAct) [PMID 22927646]; H4C15 (IntAct) [PMID 22927646]; H4C16 (IntAct) [PMID 22927646]; H4C2 (IntAct) [PMID 22927646]; H4C3 (IntAct) [PMID 22927646]; H4C4 (IntAct) [PMID 22927646]; H4C5 (IntAct) [PMID 22927646]; H4C6 (IntAct) [PMID 22927646]; H4C8 (IntAct) [PMID 22927646]; H4C9 (IntAct) [PMID 22927646]; HSP90AB1 (IntAct/BioGRID) [PMID 21988832].
CYP17A1 interacts with IGF1R (IntAct/BioGRID) [PMID 25640309]; KRT80 (BioGRID) [PMID 33961781]; NCOA1 (IntAct) [PMID 22927646]; NR5A1 (IntAct) [PMID 22927646]; POLR2A (IntAct) [PMID 22927646]; POR (HPRD) [PMID 9888582]; PTPA (BioGRID) [PMID 12444089]; PTPRJ (IntAct/BioGRID) [PMID 25640309]; RPAIN (IntAct/BioGRID) [PMID 21988832]; RPS27A (BioGRID) [PMID 33961781]; STK11 (IntAct/BioGRID) [PMID 25640309]; TIGD7 (IntAct/BioGRID) [PMID 21988832]; UBA52 (BioGRID) [PMID 33961781]; UBB (BioGRID) [PMID 33961781]; UBC (BioGRID) [PMID 33961781].